Organism: Mus musculus
Source: SMPDB, Enrichment Map gene sets
Note: members projected from human orthologs

Genes (17):
Amdhd2, Chit1, Cmas, Gfpt1, Gne, Gnpda1, Gnpnat1, Hexa, Hk1, Nagk, Nanp, Nans, Npl, Pgm3, Renbp, Slc17a5, Uap1

Pathway: Salla Disease Infantile Sialic Acid Storage Disease
Identifier: SMP0000240
